Pathway: Argininemia
Species: Mus musculus
Database: PathWhiz, Enrichment Map gene sets
Identifier: PW000183
Note: members projected from human orthologs

Genes (13):
- Gls2 (glutaminase 2 (liver, mitochondrial))
- Slc1a4 (solute carrier family 1 (glutamate/neutral amino acid transporter), member 4)
- Cps1 (carbamoyl-phosphate synthetase 1)
- Arg1 (arginase, liver)
- Slc25a15 (solute carrier family 25 (mitochondrial carrier ornithine transporter), member 15)
- Otc (ornithine transcarbamylase)
- Glud1 (glutamate dehydrogenase 1)
- Ass1 (argininosuccinate synthetase 1)
- Slc1a5 (solute carrier family 1 (neutral amino acid transporter), member 5)
- Gpt (glutamic pyruvic transaminase, soluble)
- Slc25a12 (solute carrier family 25 (mitochondrial carrier, Aralar), member 12)
- Got2 (glutamatic-oxaloacetic transaminase 2, mitochondrial)
- Asl (argininosuccinate lyase)
